Organism: Homo sapiens
Source: GenCC gene-disease validity submissions

Genes (1):
- NYX (nyctalopin): definitive (x-linked, ClinGen) PMID:11062471 PMID:11062472

Disease: NYX-related retinopathy
Identifier: MONDO:0800407
